# positive regulation of vascular associated smooth muscle cell proliferation

Organism: Mus musculus
Source: Gene Ontology annotations
Aspect: biological process
Evidence codes: IDA direct assay; IEA electronic annotation; IMP mutant phenotype; ISO sequence orthology

Any process that activates or increases the frequency, rate or extent of vascular smooth muscle cell proliferation.

Genes annotated directly (3):
- Bmpr1a (bone morphogenetic protein receptor, type 1A): involved in, IMP (occurs in aorta wall) PMID:18667463; IEA; ISO
- Gja1 (gap junction protein, alpha 1): acts upstream of, ISO
- Tnf (tumor necrosis factor): involved in, IDA PMID:26808574

Genes annotated directly: involved in, ISO (19):
- Ager (advanced glycosylation end product-specific receptor)
- Agt (angiotensinogen)
- Camk2d (calcium/calmodulin-dependent protein kinase II, delta)
- Ddx39b (DEAD box helicase 39b)
- Fgfr2 (fibroblast growth factor receptor 2)
- Frs2 (fibroblast growth factor receptor substrate 2)
- Gnai3 (G protein subunit alpha i3)
- Grk2 (G protein-coupled receptor kinase 2)
- Kcnn4 (potassium intermediate/small conductance calcium-activated channel, subfamily N, member 4)
- Map3k5 (mitogen-activated protein kinase kinase kinase 5)
- Mef2d (myocyte enhancer factor 2D)
- Nox1 (NADPH oxidase 1)
- Nqo2 (N-ribosyldihydronicotinamide quinone reductase 2)
- Pak1 (p21 (RAC1) activated kinase 1)
- Pdgfb (platelet derived growth factor subunit B)
- Poldip2 (polymerase (DNA-directed), delta interacting protein 2)
- Ppargc1a (peroxisome proliferative activated receptor, gamma, coactivator 1 alpha)
- Src (src proto-oncogene, non-receptor tyrosine kinase)
- Xbp1 (X-box binding protein 1)

Genes annotated directly: involved in, ISO; IEA (9):
- Ddr2 (discoidin domain receptor family, member 2)
- Edn1 (endothelin 1)
- Fgf9 (fibroblast growth factor 9)
- Gnai2 (G protein subunit alpha i2)
- Hpgd (hydroxyprostaglandin dehydrogenase 15 (NAD))
- Jak2 (Janus kinase 2)
- Map3k7 (mitogen-activated protein kinase kinase kinase 7)
- Mdm2 (MDM2 proto-oncogene)
- Tert (telomerase reverse transcriptase)

Genes annotated directly: involved in, IEA; ISO (16):
Adamts1, Dnmt1, Ern1, Fgf2, Foxj2, Htr1b, Igf1, Igfbp5, Jun, Ldlrap1, Mfn2, Mmp2, Mmp9, Nr4a3, P2ry6, Rgcc

Identifier: GO:1904707
Synonyms: positive regulation of vascular smooth muscle cell proliferation; positive regulation of VSMC proliferation; up regulation of vascular smooth muscle cell proliferation; up regulation of VSMC proliferation; up-regulation of vascular smooth muscle cell proliferation; up-regulation of VSMC proliferation
Parent terms: is a positive regulation of smooth muscle cell proliferation; is a regulation of vascular associated smooth muscle cell proliferation
Regulates: positively regulates vascular associated smooth muscle cell proliferation
